Relations of Homo sapiens HSFY2 in curated interaction databases, through Pathway Commons

HSFY2 interacts with AIF1 (IntAct/BioGRID) [PMID 25036637]; AKT1 (IntAct) [PMID 32814053]; ATXN1 (IntAct/BioGRID) [PMID 32296183]; BANP (IntAct/BioGRID) [PMID 26871637]; BDNF (IntAct) [PMID 32814053]; BPIFA1 (IntAct/BioGRID) [PMID 32296183]; CCNK (IntAct/BioGRID) [PMID 32296183]; CHD3 (IntAct/BioGRID) [PMID 28514442, 33961781]; CHD4 (IntAct/BioGRID) [PMID 28514442, 33961781]; CRYAB (IntAct) [PMID 32814053]; DAZAP2 (IntAct) [PMID 32296183]; DTX2 (IntAct/BioGRID) [PMID 32296183]; E2F7 (IntAct/BioGRID) [PMID 25036637]; GCM2 (IntAct/BioGRID) [PMID 25416956, 25910212, 29892012, 31515488, 32296183]; HGS (IntAct/BioGRID) [PMID 26871637]; HNRNPF (IntAct/BioGRID) [PMID 25416956]; HSFY1 (BioGRID) [PMID 25036637]; HSP90AA1 (IntAct) [PMID 32814053]; JAK2 (IntAct/BioGRID) [PMID 27229929]; JPH3 (IntAct) [PMID 32814053]; MIS12 (IntAct/BioGRID) [PMID 28514442]; NDUFS1 (IntAct/BioGRID) [PMID 25036637, 28514442]; NFYC (IntAct/BioGRID) [PMID 32296183]; OTUD7B (IntAct/BioGRID) [PMID 32296183]; PECAM1 (IntAct) [PMID 32814053].
HSFY2 interacts with POTEF (IntAct/BioGRID) [PMID 28514442, 33961781]; PPM1A (IntAct/BioGRID) [PMID 25036637]; QRICH1 (IntAct/BioGRID) [PMID 25416956]; RABEP1 (IntAct/BioGRID) [PMID 25036637]; RAD51 (IntAct/BioGRID) [PMID 28514442]; RBFOX1 (IntAct/BioGRID) [PMID 24722188]; RBM47 (BioGRID) [PMID 25416956]; RBPMS (IntAct/BioGRID) [PMID 27107012]; SATB2 (IntAct/BioGRID) [PMID 28514442, 33961781]; SMARCB1 (IntAct/BioGRID) [PMID 27229929]; SOX15 (IntAct/BioGRID) [PMID 25416956]; SV2B (IntAct/BioGRID) [PMID 25416956]; TBX6 (IntAct/BioGRID) [PMID 24722188, 25416956, 32296183]; TOX2 (IntAct/BioGRID) [PMID 32296183]; TUBA3C (IntAct/BioGRID) [PMID 28514442, 33961781]; TUBA3D (IntAct) [PMID 28514442]; UBE2K (IntAct) [PMID 32814053]; VIM (IntAct) [PMID 32814053].